Organism: Homo sapiens
Source: ChEA3 tissue library, muscle
Content: genes co-expressed with the factor in samples of this tissue

Co-expressed genes (300):
SPN, SLC35E3, CAPS, METTL2B, SPIB, C15orf40, ZNF713, CA5A, HINFP, SLC5A5, CYP4F8, TMEM192, NANOG, HCAR1, TSLIG3C, CLN3, SH2D3A, CCL22, NCMAP, ZNF793, MTO1, ZNF383, ZNF506, TCF23, UPB1,
GABPB2, RPS6KA5, ZNF169, IL12RB1, ZBTB25, MORN3, LRRC57, ZBTB8B, MRPS17P1, IKZF3, CHST12, LAT2, AC110926.4, AL354828.1, RP11-111M22.2, IDO2, FAM221A, HYKK, PROM2, RP11-58E21.1, CFAP74, CATSPERG, SPIRE2, P2RX5-TAX1BP3, YWHAQP5,
ZNF674, TAF8, PXMP4, ZNF101, PLPP2, TSPAN10, ZNF70, DNAAF1, KIR3DX1, CYP1A2, ZNF774, PNLIPRP1, OR7D2, C2orf92, ZNF527, ZC3H12D, OLA1P2, NPFFR1, ACBD7, HAP1, XPNPEP3, KIF6, RP11-624J6.2, GFI1B, SLC26A8,
SSTR2, CEACAM22P, RP11-307A17.2, MACROD2, RP11-551L14.4, PEX26, FUT2, METTL21A, CRX, MCF2L2, SLC27A5, TTC7B, BORCS8, ZNF431, PPP5D1P, LRRC74B, WDR31, ZNF891, CTRC, CTB-134H23.3, FUT1, CATSPER2, ZNF445, C2orf81, ZNF26,
CASP10, SCLY, SAG, RP11-586D19.1, OPA3, TRUB2, LAIR1, RP11-809N15.3, DISP2, MYO15A, RP5-1000K24.2, LYPD5, GOLGA8R, TCEANC2, ZNF665, FRRS1L, MAS1, MTCO1P25, RASEF, PSMG4, HAMP, MARVELD3, SACK1F, NWD1, NR5A2,
ZNF347, GPR82, RP1-76C18.1, CDHR4, DHODH, ITK, ZNF429, ZNF7, CA6, PKD1L2, RP11-10O17.1, HERC2P5, HERC2P8, MEIOC, CTCFL, ZNF440, FAM227A, AC007040.11, CCR4, GFOD2, TMEM116, ABCC9, RSPH10B2, NIBAN3, FAM153CP,
BCAS3, RP11-231P20.2, RP11-286N22.8, RNFT2, ZNF843, CDC20B, SPP2, CYB5R5, SLC25A45, ZNF716, RP11-192H23.4, RNF125, ACSL6, TMEM236, BCL2L14, ZNF483, PDZD7, SCART1, AC073065.3, ZNF382, LY9, SLFN12L, MYT1L, COL28A1, CCDC198,
MED9, L2HGDH, C4orf36, RP11-169L17.3, LINC02898, WNT9B, GRM6, ATP9B, FBXO48, ADAMTSL3, RILPL2, PYHIN1, GPALPP1, CYP3A5, CCDC30, LILRA2, RP11-47I22.4, SLC52A1, ZNF620, ZKSCAN3, PDE6A, IL10, SLC14A2, LRRTM4, SEC14L6,
TOGARAM2, BCAS4, PRSS40A, CHST6, ACSF3, CFAP221, PLEKHD1, MAPKAPK5, PARP15, HELB, NLRP12, RP1L1, OLA1P3, NKAP, FAM228B, IGHVII-30-43, CNR2, ZBTB8A, SYTL1, FBXW10, SIGLEC10, RPAP2, NOPCHAP1, ONECUT3, AC008072.1,
MTFMT, AKR1B15, PAAF1, C12orf76, MOBP, SLC19A4P, MTND4P30, INO80C, STRC, ZNF546, VWA5B1, CCDC125, RP11-455G16.1, HYPK, ZNF430, SFXN2, WDR97, CFAP97D1, ORC4, ADGRF1, GYG2P1, IZUMO2, FSIP2, BRDT, RP11-44F14.1,
ZNF493, ZNF19, SLC37A2, LPO, PGM5P2, MSANTD1, EFCAB3, FRK, SYT5, RSPH10B, GSTO2, DLEU1, ZNF844, C12orf60, C4BPB, VENTXP4, WDPCP, ACOT11, CRYBB2P1, TMEM105, SLC13A5, KLRD1, CTC-281F24.3, KIAA2012, SLC4A5,
SLC6A20, KIAA1328, KLHL6, HTRA4, SLC25A16, KCTD19, SCIN, FAM241A, CREG2, YIPF4, GNRHR2, RP11-386I23.1, CDKL5, KPNA5, RP11-74M13.4, TMEM213, UGT1A1, RP11-124L9.2, SPRYD4, EYS, RASGRP3, LINC02210, IARS2P1, RDH16, GPR155

Transcription factor: ZNF554 (zinc finger protein 554)
